microRNA: cfa-miR-1842
Species: Canis lupus familiaris
Database: miRDB v6.0
Method: targets predicted by MirTarget, scored from 50 to 100; a score above 80 is most likely real

Predicted targets, score 80 to 90 (66):
ACTR1B, ADAM12, AKAP3, ANGEL1, ARHGAP26, ARHGEF16, ATOH8, ATP2B2, BCL7A, BCLAF1, BRMS1, C12H6orf89, CDR2L, EDEM3, EHD3, EMP2, FABP3, FGF1, FGF11, FZD10, H1-2, H1-4, H1-5, H2AC15, H2AC5,
H2BC19, H2BC20, H2BC21, H2BC25, H2BC26, H3C7, HIBADH, HOXA2, HSBP1L1, IFIT5, KLF12, KLHL29, LIPG, LOC102156193, LOC484867, NMNAT2, PHC2, PHOSPHO1, POP7, PRMT5, PRR14L, PSMF1, PUM1, PYURF, RAD18,
RETREG3, SEC24C, SHCBP1, SLC35A4, SLC6A1, SMOX, TLN2, TNIP2, TSLIG2, TSR1, TUBB3, UBE2H, UBN1, USB1, YIPF6, ZC3HAV1

Predicted targets, score 90 to 100 (18):
- BMAL1 (basic helix-loop-helix ARNT like 1)
- DNAAF11 (dynein axonemal assembly factor 11)
- ZNF445 (zinc finger protein 445)
- KCNE2 (potassium voltage-gated channel subfamily E regulatory subunit 2)
- NECAP1 (NECAP endocytosis associated 1)
- RAB43 (RAB43, member RAS oncogene family)
- ADPGK (ADP dependent glucokinase)
- PLEKHH2 (pleckstrin homology, MyTH4 and FERM domain containing H2)
- HAUS5 (HAUS augmin like complex subunit 5)
- E2F4 (E2F transcription factor 4)
- GPM6B (glycoprotein M6B)
- MAU2 (MAU2 sister chromatid cohesion factor)
- ANKRD11 (ankyrin repeat domain containing 11)
- SLCO3A1 (solute carrier organic anion transporter family member 3A1)
- SLC44A3 (solute carrier family 44 member 3)
- SPTBN4 (spectrin beta, non-erythrocytic 4)
- C25H8orf58 (chromosome 25 C8orf58 homolog)
- DGKG (diacylglycerol kinase gamma)

Transcript models since retired from RefSeq, score 80 or more (154):
XM_014118686, XM_014108267, XM_014116092, XM_014109438, XM_005637316, XM_014106536, XM_003432745, XM_005617672, XM_014109453, XM_014120548, XM_855324, XM_005627975, XM_005632162, XM_014110005, XM_005632159, XM_005631555, XM_014109435, XM_014115137, XM_005627978, XM_014118687, XM_005627283, XM_005620556, XM_014112907, XM_005617680, XM_843591,
XM_014106519, XM_005617679, XM_005617223, XM_548194, XM_005620438, XM_014109678, XM_014106506, XM_005633686, XM_005624625, XM_014106500, XM_014113532, XM_014108544, XM_005620554, XM_005637319, XM_005636716, XM_005630737, XM_014115139, XM_014107905, XM_014120942, XM_005636806, XM_014108545, XM_005641432, XM_014112168, XM_005620559, XM_014106521,
XM_847930, XM_014118688, XM_005633683, XM_014122611, XM_014122143, XM_014117499, XM_014109455, XM_014109451, XM_005624626, XM_014110535, XM_845041, XM_005621553, XM_014108105, XM_014109452, XM_005632085, XM_014109998, XM_005616704, XM_014109456, XM_539171, XM_014106526, XM_005620435, XM_532127, XM_014108782, XM_014109450, XM_014106528,
XM_005630111, XM_014110015, XM_005637315, XM_532872, XM_014121306, XM_014109437, XM_005630112, XM_014107194, XM_014108094, XM_005624624, XM_005624820, XM_014108546, XM_014110557, XM_014106517, XM_014120429, XM_005637270, XM_014121511, XM_014122612, XM_014109436, XM_014107161, XM_005633688, XM_014110641, XM_014118402, XM_014115755, XM_014110602,
XM_005632163, XM_005627424, XM_014106508, XM_014118685, XM_014109677, XM_014109454, XM_005638688, XM_014106523, XM_005623694, XM_014114818, XM_005627425, XM_014106606, XM_014115140, XM_005620558, XM_005617677, XM_005632220, XM_540181, XM_544755, XM_005619039, XM_014108270, XM_005637314, XM_014113874, XM_014106875, XM_014122182, XM_540285,
XM_014110497, XM_014109994, XM_005635343, XM_014115138, XM_014110008, XM_014117500, XM_014115617, XM_014108268, XM_014106336, XM_005633685, XM_005627282, XM_014108542, XM_014115125, XM_005620433, XM_005631239, XM_005634421, XM_860226, XM_014122614, XM_854475, XM_014108269, XM_014114645, XM_005620434, XM_005617675, XM_005637313, XM_014106337,
XM_546778, XM_005615398, XM_014122613, XM_014108543
